# Polychondritis, Relapsing

Organism: Homo sapiens
Source: Harmonizome dataset DisGeNET Gene-Disease Associations
Set type: disease
Association: gene-disease associations curated from genetic association studies
Measurement: genetic association by data aggregation from genome-wide association and other genetic association studies

Genes (10):
- ATN1 (atrophin 1)
- CCL2 (C-C motif chemokine ligand 2)
- CCL4 (C-C motif chemokine ligand 4)
- CXCL8 (C-X-C motif chemokine ligand 8)
- HLA-B (major histocompatibility complex, class I, B)
- IL10 (interleukin 10)
- MMP3 (matrix metallopeptidase 3)
- RPA1 (replication protein A1)
- SMUG1 (single-strand-selective monofunctional uracil-DNA glycosylase 1)
- TNF (tumor necrosis factor)

Link: https://www.disgenet.org/browser/0/1/0/C0032453
